# NEK6 (NIMA related kinase 6)

Organism: Homo sapiens
Source: KEA3, HIPPIE library
Content: binding partners from HIPPIE

Interacting proteins (85):
- AHSA1 (activator of HSP90 ATPase activity 1)
- ANKRA2 (ankyrin repeat family A member 2)
- ARHGAP33 (Rho GTPase activating protein 33)
- ARRB1 (arrestin beta 1)
- ATF4 (activating transcription factor 4)
- CCDC85B (coiled-coil domain containing 85B)
- CDC37 (cell division cycle 37, HSP90 cochaperone)
- CDC42 (cell division cycle 42)
- CDK7 (cyclin dependent kinase 7)
- CIRSR (corepressor of RBPJ and splicing regulator)
- COPG2 (coat protein complex I subunit gamma 2)
- DERA (deoxyribose-phosphate aldolase)
- DYNLL1 (dynein light chain LC8-type 1)
- EML2 (EMAP like 2)
- EML3 (EMAP like 3)
- EML4 (EMAP like 4)
- FANCI (FA complementation group I)
- FMR1 (fragile X messenger ribonucleoprotein 1)
- GCN1 (GCN1 activator of EIF2AK4)
- HACD3 (3-hydroxyacyl-CoA dehydratase 3)
- HNRNPL (heterogeneous nuclear ribonucleoprotein L)
- HSCB (HscB mitochondrial iron-sulfur cluster cochaperone)
- HSD17B14 (hydroxysteroid 17-beta dehydrogenase 14)
- IKZF1 (IKAROS family zinc finger 1)
- IKZF3 (IKAROS family zinc finger 3)
- IL13RA2 (interleukin 13 receptor subunit alpha 2)
- INCA1 (inhibitor of CDK, cyclin A1 interacting protein 1)
- IPO4 (importin 4)
- KCTD5 (potassium channel tetramerization domain containing 5)
- KDELR1 (KDEL endoplasmic reticulum protein retention receptor 1)
- LAMP2 (lysosome associated membrane protein 2)
- LAMP3 (lysosome associated membrane protein 3)
- LNX1 (ligand of numb-protein X 1)
- LRPPRC (leucine rich pentatricopeptide repeat containing)
- LZTS2 (leucine zipper tumor suppressor 2)
- MCM7 (minichromosome maintenance complex component 7)
- MTHFD1L (methylenetetrahydrofolate dehydrogenase (NADP+ dependent) 1 like)
- MYO1A (myosin IA)
- MYO1C (myosin IC)
- NCAPD2 (non-SMC condensin I complex subunit D2)
- NCAPG2 (non-SMC condensin II complex subunit G2)
- NECAB2 (N-terminal EF-hand calcium binding protein 2)
- NEK6 (NIMA related kinase 6)
- NEK7 (NIMA related kinase 7)
- NEK9 (NIMA related kinase 9)
- NFATC1 (nuclear factor of activated T cells 1)
- NSF (N-ethylmaleimide sensitive factor, vesicle fusing ATPase)
- NUP93 (nucleoporin 93)
- PAK6 (p21 (RAC1) activated kinase 6)
- PCID2 (PCI domain containing 2)
- PHF1 (PHD finger protein 1)
- PIN1 (peptidylprolyl cis/trans isomerase, NIMA-interacting 1)
- PKM (pyruvate kinase M1/2)
- PRAM1 (PML-RARA regulated adaptor molecule 1)
- PRDX3 (peroxiredoxin 3)
- PSMD2 (proteasome 26S subunit ubiquitin receptor, non-ATPase 2)
- PTN (pleiotrophin)
- PTPRD (protein tyrosine phosphatase receptor type D)
- RBBP6 (RB binding protein 6, ubiquitin ligase)
- RBL1 (RB transcriptional corepressor like 1)
- RELB (RELB proto-oncogene, NF-kB subunit)
- RPS6KB1 (ribosomal protein S6 kinase B1)
- RPS7 (ribosomal protein S7)
- RUVBL2 (RuvB like AAA ATPase 2)
- SGK1 (serum/glucocorticoid regulated kinase 1)
- SLC1A5 (solute carrier family 1 member 5)
- SLC3A2 (solute carrier family 3 member 2)
- SMAD4 (SMAD family member 4)
- SMC1A (structural maintenance of chromosomes 1A)
- SMC2 (structural maintenance of chromosomes 2)
- SMC3 (structural maintenance of chromosomes 3)
- SMURF2 (SMAD specific E3 ubiquitin protein ligase 2)
- SURF4 (surfeit 4)
- TCF4 (transcription factor 4)
- TGFBR1 (transforming growth factor beta receptor 1)
- TLE5 (TLE family member 5, transcriptional modulator)
- TNK2 (tyrosine kinase non receptor 2)
- TNPO3 (transportin 3)
- TRIM23 (tripartite motif containing 23)
- TRIP4 (thyroid hormone receptor interactor 4)
- UCK2 (uridine-cytidine kinase 2)
- USP9X (ubiquitin specific peptidase 9 X-linked)
- WEE1 (WEE1 G2 checkpoint kinase)
- XIAP (X-linked inhibitor of apoptosis)
- XPO5 (exportin 5)
